peptidyl-tyrosine dephosphorylation
Candida albicans SC5314, Gene Ontology annotations

The removal of phosphoric residues from peptidyl-O-phospho-tyrosine to form peptidyl-tyrosine.

Identifier: GO:0035335
Parent terms: is a protein dephosphorylation
Aspect: biological process
Evidence codes: IGI genetic interaction

Genes annotated directly (2):
- PTP2 (tyrosine protein phosphatase): acts upstream of or within, IGI with CGD:CAL0000818 PMID:23171549
- PTP3 (tyrosine protein phosphatase): acts upstream of or within, IGI with CGD:CAL0001669 PMID:23171549
